GO term: sedoheptulokinase activity
Species: Bos taurus
Database: Gene Ontology annotations
Description: Catalysis of the reaction: ATP + sedoheptulose = ADP + 2 H+ + sedoheptulose 7-phosphate.
Identifier: GO:0050277
Parent terms: is a kinase activity; is a phosphotransferase activity, alcohol group as acceptor
Aspect: molecular function
Evidence codes: IBA biological aspect of ancestor; IEA electronic annotation

Genes annotated directly (1):
- SHPK (sedoheptulokinase): enables, IEA; IBA
